# neuropathy

Organism: Homo sapiens
Source: Alliance of Genome Resources disease annotations
Further genes annotated only to more specific terms: 1430
Evidence codes: IAGP association of genotype and phenotype; IEA electronic annotation; IEP expression pattern

A nervous system disease that is located in nerves or nerve cells.

Associated genes (17):
- CDK5 (cyclin dependent kinase 5): implicated via orthology, IEA based on Cdk5 (Rno)
- YARS1 (tyrosyl-tRNA synthetase 1): implicated via orthology, IEA based on TYS1 (Sce)
- TNF (tumor necrosis factor): marker, IEP PMID:11376190 | implicated via orthology, IEA based on Tnf (Rno)
- CTNNB1 (catenin beta 1): implicated via orthology, IEA based on arm (Dme)
- GRIN2B (glutamate ionotropic receptor NMDA type subunit 2B): marker via orthology, IEA based on Grin2b (Rno)
- NEMF (nuclear export mediator factor): implicated via orthology, IEA based on Nemf (Mmu)
- JUP (junction plakoglobin): implicated via orthology, IEA based on arm (Dme)
- NRG1 (neuregulin 1): marker via orthology, IEA based on Nrg1 (Rno)
- MED24 (mediator complex subunit 24): implicated via orthology, IEA based on med24 (Dre)
- STMN2 (stathmin 2): implicated via orthology, IEA based on Stmn2 (Mmu)
- GRIN1 (glutamate ionotropic receptor NMDA type subunit 1): marker via orthology, IEA based on Grin1 (Rno)
- TUBB3 (tubulin beta 3 class III): implicated, IAGP
- CCL2 (C-C motif chemokine ligand 2): marker via orthology, IEA based on Ccl2 (Rno)
- SLC25A46 (solute carrier family 25 member 46): implicated via orthology, IEA based on Slc25A46b (Dme)
- CTSS (cathepsin S): implicated, IAGP PMID:21228734
- GRIN2A (glutamate ionotropic receptor NMDA type subunit 2A): marker via orthology, IEA based on Grin2a (Rno)
- EP300 (EP300 lysine acetyltransferase): implicated via orthology, IEA based on Ep300 (Rno)

Identifier: DOID:870
Synonyms: peripheral neuropathy
Parent terms: is a peripheral nervous system disease
Child terms with annotated genes: hereditary sensory and autonomic neuropathy (21); autosomal recessive congenital indifference to pain (1); small fiber neuropathy (1); early-childhood-onset neurodegeneration with retinitis pigmentosa, sensorineural hearing loss, and demyelinating peripheral neuropathy (1); agenesis of the corpus callosum with peripheral neuropathy (1); familial episodic pain syndrome (3); mononeuropathy (155); neuritis (183); motor peripheral neuropathy (234); sensory peripheral neuropathy (6); inflammatory and toxic neuropathy (8); brachial plexus neuropathy (1); neuromuscular disease (1021); cranial nerve disease (294); axonal neuropathy (9); Familial Visceral Neuropathy (1); erythromelalgia (1); diabetic neuropathy (67)
